Organism: Gallus gallus
Source: miRDB v6.0
Method: targets predicted by MirTarget, scored from 50 to 100; a score above 80 is most likely real

Predicted targets, score 80 to 90 (46):
- ACOX1 (acyl-CoA oxidase 1)
- ADAM10 (ADAM metallopeptidase domain 10)
- AKIRIN2 (akirin 2)
- AKR7A2 (aldo-keto reductase family 7, member A2 (aflatoxin aldehyde reductase))
- ANGPTL4 (angiopoietin like 4)
- ATG9A (autophagy related 9A)
- C1QTNF3 (C1q and TNF related 3)
- CCNI2 (cyclin I family member 2)
- CENPX (centromere protein X)
- CNKSR2 (connector enhancer of kinase suppressor of Ras 2)
- DUSP27 (dual specificity phosphatase 27 (putative))
- FBXL17 (F-box and leucine rich repeat protein 17)
- FRMPD2 (FERM and PDZ domain containing 2)
- GALNT15 (polypeptide N-acetylgalactosaminyltransferase 15)
- GATSL2 (GATS protein like 2)
- GLT1D1 (glycosyltransferase 1 domain containing 1)
- GPHRB (golgi pH regulator B)
- GTSE1 (G2 and S-phase expressed 1)
- GUSB (glucuronidase beta)
- IYD (iodotyrosine deiodinase)
- LBH (LBH regulator of WNT signaling pathway)
- LSM11 (LSM11, U7 small nuclear RNA associated)
- MED16 (mediator complex subunit 16)
- MIEN1 (migration and invasion enhancer 1)
- MKNK2 (MAPK interacting serine/threonine kinase 2)
- NAMPTP1 (nicotinamide phosphoribosyltransferase pseudogene 1)
- NPTX2 (neuronal pentraxin 2)
- NR1H3 (nuclear receptor subfamily 1 group H member 3)
- NR4A3 (nuclear receptor subfamily 4 group A member 3)
- NRXN3 (neurexin 3)
- PANX1 (pannexin 1)
- POC1B (POC1 centriolar protein B)
- POMT1 (protein O-mannosyltransferase 1)
- POP5 (POP5 homolog, ribonuclease P/MRP subunit)
- RAB11FIP4 (RAB11 family interacting protein 4)
- SHPRH (SNF2 histone linker PHD RING helicase)
- SLC26A4 (solute carrier family 26 member 4)
- SPR (sepiapterin reductase (7,8-dihydrobiopterin:NADP+ oxidoreductase))
- TADA2B (transcriptional adaptor 2B)
- TLCD3A (TLC domain containing 3A)
- TRAF2 (TNF receptor associated factor 2)
- TRPS1 (transcriptional repressor GATA binding 1)
- UBE2H (ubiquitin conjugating enzyme E2 H)
- UBE2L3 (ubiquitin conjugating enzyme E2 L3)
- UBE2O (ubiquitin conjugating enzyme E2 O)
- YOD1 (YOD1 deubiquitinase)

Predicted targets, score 90 to 100 (19):
- KBTBD2 (kelch repeat and BTB domain containing 2)
- CYFIP1 (cytoplasmic FMR1 interacting protein 1)
- HNRNPR (heterogeneous nuclear ribonucleoprotein R)
- SLIT2 (slit guidance ligand 2)
- DAGLA (diacylglycerol lipase alpha)
- BEND4 (BEN domain containing 4)
- DHRS11 (dehydrogenase/reductase 11)
- ATL2 (atlastin GTPase 2)
- ZER1 (zyg-11 related cell cycle regulator)
- CCDC191 (coiled-coil domain containing 191)
- PTPN6 (protein tyrosine phosphatase non-receptor type 6)
- PAK3 (p21 (RAC1) activated kinase 3)
- SARM1 (sterile alpha and TIR motif containing 1)
- RNF41 (ring finger protein 41)
- PERPB (p53 apoptosis effector related to PMP22 B)
- GPR162 (G protein-coupled receptor 162)
- FAM155B (family with sequence similarity 155 member B)
- FCN3 (ficolin 3)
- KIF21B (kinesin family member 21B)

Transcript models since retired from RefSeq, score 80 or more (47):
NM_001012585 XM_003643032 XM_004942276 XM_015272648 XM_015275268 XM_015275685 XM_015278173 XM_015278174 XM_015278175 XM_015278176 XM_015278177 XM_015278178 XM_015278179 XM_015278478 XM_015279914 XM_015280204 XM_015283042 XM_015283569 XM_015283570 XM_015283571 XM_015284534 XM_015284827 XM_015287408 XM_015287409 XM_015287410
XM_015287411 XM_015287413 XM_015287415 XM_015287416 XM_015287417 XM_015287418 XM_015287421 XM_015287423 XM_015287424 XM_015287426 XM_015287427 XM_015287428 XM_015287429 XM_015287430 XM_015287440 XM_015287441 XM_015287500 XM_015289856 XM_015297543 XM_015297545 XM_015297546 XM_415619

microRNA: gga-miR-1659
